Gene set: germ cell hypersensitive ionizing radiation WBPhenotype:0000731
Species: Caenorhabditis elegans
Database: WormEnrichr library RNAi Phenotypes WormBase 2018
Set type: genes associated with a phenotype

Genes (17):
abl-1, akt-1, C32D5.11, car-1, ced-9, cey-3, cgh-1, daf-16, eel-1, F55B11.3, gex-5, hrdl-1, nhl-1, rad-51, rcq-5, rpm-1, tank-1
